GO term: translation at presynapse
Species: Bos taurus
Database: Gene Ontology annotations
Description: Translation that occurs at the presynapse.
Identifier: GO:0140236
Parent terms: is a translation at synapse
Aspect: biological process
Evidence codes: IEA electronic annotation

Genes annotated directly (1):
- RPL22 (ribosomal protein L22): involved in, IEA
